Gene set: Oxidative phosphorylation
Species: Drosophila melanogaster
Database: FlyEnrichr library KEGG 2019
Set type: genes taking part in a curated pathway

Genes (65):
- COX6CL (Cytochrome c oxidase subunit 6C-like)
- ATPsynCF6 (ATP synthase, coupling factor 6)
- SdhA (Succinate dehydrogenase, subunit A (flavoprotein))
- COX8 (Cytochrome c oxidase subunit 8)
- ATPsynepsilonL (ATP synthase, epsilon subunit-like)
- ND-75 (NADH dehydrogenase (ubiquinone) 75 kDa subunit)
- UQCR-6.4L (Ubiquinol-cytochrome c reductase 6.4 kDa subunit-like)
- ND-51L1 (NADH dehydrogenase (ubiquinone) 51 kDa subunit-like 1)
- ND-51 (NADH dehydrogenase (ubiquinone) 51 kDa subunit)
- ATPsynbeta (ATP synthase, beta subunit)
- COX4 (Cytochrome c oxidase subunit 4)
- sun (stunted)
- Vha14-2 (Vacuolar H[+] ATPase 14kD subunit 2)
- VhaAC39-2 (Vacuolar H[+] ATPase AC39 subunit 2)
- VhaAC39-1 (Vacuolar H[+] ATPase AC39 subunit 1)
- mt:ND3 (mitochondrial NADH-ubiquinone oxidoreductase chain 3)
- Vha100-1 (Vacuolar H[+] ATPase 100kD subunit 1)
- UQCR-11L (Ubiquinol-cytochrome c reductase 11 kDa subunit-like)
- mt:ND6 (mitochondrial NADH-ubiquinone oxidoreductase chain 6)
- Vha100-5 (Vacuolar H[+] ATPase 100kD subunit 5)
- mt:ND5 (mitochondrial NADH-ubiquinone oxidoreductase chain 5)
- SdhB (Succinate dehydrogenase, subunit B (iron-sulfur))
- mt:ATPase8 (mitochondrial ATPase subunit 8)
- mt:ND1 (mitochondrial NADH-ubiquinone oxidoreductase chain 1)
- UQCR-14L (Ubiquinol-cytochrome c reductase 14 kDa subunit-like)
- ND-ACP (NADH dehydrogenase (ubiquinone) acyl carrier protein)
- mt:ND2 (mitochondrial NADH-ubiquinone oxidoreductase chain 2)
- Cox11 (Cytochrome c oxidase copper chaperone COX11)
- cype (cyclope)
- ox (oxen)
- ND-B16.6 (NADH dehydrogenase (ubiquinone) B16.6 subunit)
- ND-24L (NADH dehydrogenase (ubiquinone) 24 kDa subunit-like)
- Vha68-3 (Vacuolar H[+] ATPase 68kD subunit 3)
- CG40472 (uncharacterized protein)
- SdhC (Succinate dehydrogenase, subunit C)
- ND-MWFE (NADH dehydrogenase (ubiquinone) MWFE subunit)
- ND-MLRQ (NADH dehydrogenase (ubiquinone) MLRQ subunit)
- Vha44 (Vacuolar H[+] ATPase 44kD subunit)
- SdhBL (Succinate dehydrogenase, subunit B (iron-sulfur)-like)
- Vha55 (Vacuolar H[+]-ATPase 55kD subunit)
- mt:ATPase6 (mitochondrial ATPase subunit 6)
- levy (levy)
- ND-51L2 (NADH dehydrogenase (ubiquinone) 51 kDa subunit-like 2)
- ND-13A (NADH dehydrogenase (ubiquinone) 13 kDa A subunit)
- ATPsyngamma (ATP synthase, gamma subunit)
- ND-13B (NADH dehydrogenase (ubiquinone) 13 kDa B subunit)
- COX7AL (Cytochrome c oxidase subunit 7A-like)
- UQCR-6.4 (Ubiquinol-cytochrome c reductase 6.4 kDa subunit)
- ND-B22 (NADH dehydrogenase (ubiquinone) B22 subunit)
- mt:ND4 (mitochondrial NADH-ubiquinone oxidoreductase chain 4)
- Vha68-1 (Vacuolar H[+] ATPase 68kD subunit 1)
- ND-49 (NADH dehydrogenase (ubiquinone) 49 kDa subunit)
- SdhAL (Succinate dehydrogenase, subunit A (flavoprotein)-like)
- Vha100-4 (Vacuolar H[+] ATPase 100kD subunit 4)
- ND-49L (NADH dehydrogenase (ubiquinone) 49 kDa subunit-like)
- SdhD (Succinate dehydrogenase, subunit D)
- Nurf-38 (Nucleosome remodeling factor - 38kD)
- RFeSP (Rieske iron-sulfur protein)
- ATPsyndelta (ATP synthase, delta subunit)
- ND-ASHI (NADH dehydrogenase (ubiquinone) ASHI subunit)
- mt:CoIII (mitochondrial Cytochrome c oxidase subunit III)
- CG15719 (uncharacterized protein)
- Vha68-2 (Vacuolar H[+] ATPase 68 kDa subunit 2)
- Vha14-1 (Vacuolar H[+] ATPase 14kD subunit 1)
- NP15.6 (NP15.6)
